Organism: Mus musculus
Source: Rat Genome Database disease ontology annotations
Evidence codes: IAGP association of genotype and phenotype; ISO sequence orthology

Genes annotated directly (3):
- Frzb (frizzled-related protein): ISO from ClinVar PMID:25741868
- Myh6 (myosin, heavy polypeptide 6, cardiac muscle, alpha): IAGP from MouseDO; ISO from CTD; ISO from OMIM; 1 more
- Ldb3 (LIM domain binding 3): ISO from ClinVar PMID:25741868

Disease: hypertrophic cardiomyopathy 14
A familial hypertrophic cardiomyopathy that has material basis in mutation in the MYH6 gene.
Identifier: DOID:0110320
Synonyms: cardiomyopathy familial hypertrophic 14; CMH14
Parent terms: is a familial hypertrophic cardiomyopathy
